Organism: Arabidopsis thaliana
Source: Gene Ontology annotations
Aspect: molecular function
Evidence codes: IDA direct assay

Genes annotated directly (3):
- UGT74F1 (UDP-glycosyltransferase 74 F1): enables, IDA PMID:18385129
- UGT74F2 (UDP-glucosyltransferase 74F2): enables, IDA PMID:18385129
- UGT75B1 (UDP-glucosyltransferase 75B1): enables, IDA PMID:18385129

GO term: UDP-glucose:4-aminobenzoate acylglucosyltransferase activity
Catalysis of the reaction: 4-aminobenzoate + UDP-alpha-D-glucose = 1-O-(4-aminobenzoyl)-beta-D-glucose + UDP.
Identifier: GO:0080002
Parent terms: is a UDP-glucosyltransferase activity
